# spinocerebellar ataxia 27B

Organism: Homo sapiens
Source: Rat Genome Database disease ontology annotations
Evidence codes: IAGP association of genotype and phenotype

An autosomal dominant cerebellar ataxia that is characterized by the onset of gait and appendicular ataxia in adulthood, usually around age 55 (range 30 to late eighties) and has material basis in heterozygous GAA(n) trinucleotide repeat expansion in the FGF14 gene on chromosome 13q33.

Genes annotated directly (1):
- FGF14 (fibroblast growth factor 14): IAGP from OMIM; IAGP from ClinVar PMID:15470364; IAGP from ClinVar PMID:25741868

Identifier: DOID:0061137
Synonyms: SCA27B; spinocerebellar ataxia 27B, late-onset; spinocerebellar ataxia type 27B
Parent terms: is a autosomal dominant cerebellar ataxia
